pancreatic cancer
Homo sapiens, Harmonizome dataset DISEASES Experimental Gene-Disease Association Evidence Scores

An endocrine gland cancer located_in the pancreas. (Human Disease Ontology, DOID_1793)

Set type: disease
Association: gene-disease associations by integrating evidence from experimental studies
Measurement: genetic association by data aggregation from genome-wide association and other genetic association studies

Genes (35):
- BACH1 (BTB domain and CNC homolog 1)
- TFF1 (trefoil factor 1)
- KLF12 (KLF transcription factor 12)
- PRLHR (prolactin releasing hormone receptor)
- TAFA5 (TAFA chemokine like family member 5)
- NR5A2 (nuclear receptor subfamily 5 group A member 2)
- DAB2 (DAB adaptor protein 2)
- IL17F (interleukin 17F)
- ABO (ABO, alpha 1-3-N-acetylgalactosaminyltransferase and alpha 1-3-galactosyltransferase)
- TFRC (transferrin receptor)
- SBF2 (SET binding factor 2)
- FOXQ1 (forkhead box Q1)
- BICD1 (BICD cargo adaptor 1)
- DPP6 (dipeptidyl peptidase like 6)
- CLPTM1L (CLPTM1 like)
- LDLRAD4 (low density lipoprotein receptor class A domain containing 4)
- DAPK1 (death associated protein kinase 1)
- PRB2 (proline rich protein BstNI subfamily 2)
- DELEC1 (deleted in esophageal cancer 1)
- GRID1 (glutamate ionotropic receptor delta type subunit 1)
- NCKAP5 (NCK associated protein 5)
- CRBN (cereblon)
- FAM91A1 (family with sequence similarity 91 member A1)
- RNF149 (ring finger protein 149)
- MYO1D (myosin ID)
- PRKN (parkin RBR E3 ubiquitin protein ligase)
- NDFIP2 (Nedd4 family interacting protein 2)
- THSD7B (thrombospondin type 1 domain containing 7B)
- PRPSAP2 (phosphoribosyl pyrophosphate synthetase associated protein 2)
- RNF43 (ring finger protein 43)
- CACNA1C (calcium voltage-gated channel subunit alpha1 C)
- DCP1B (decapping mRNA 1B)
- SHH (sonic hedgehog signaling molecule)
- PCDH9 (protocadherin 9)
- GTF2H1 (general transcription factor IIH subunit 1)
